# regulation of extracellular matrix assembly (GO:1901201)

Organism: Mus musculus
Source: miEAA, GO Annotations indirect mature

microRNAs (26):
mmu-miR-1187, mmu-miR-1198-5p, mmu-miR-139-5p, mmu-miR-146a-3p, mmu-miR-146a-5p, mmu-miR-146b-5p, mmu-miR-297a-5p, mmu-miR-297b-5p, mmu-miR-297c-5p, mmu-miR-344d-3p, mmu-miR-344e-3p, mmu-miR-34a-3p, mmu-miR-34a-5p, mmu-miR-34c-5p, mmu-miR-380-3p, mmu-miR-410-3p, mmu-miR-466a-5p, mmu-miR-466d-5p, mmu-miR-466e-5p, mmu-miR-466i-5p, mmu-miR-466k, mmu-miR-466l-5p, mmu-miR-466p-5p, mmu-miR-511-3p, mmu-miR-539-5p,
mmu-miR-706
